Organism: Homo sapiens
Source: GTRD 20.06 (part 3 of 3)
Method: at least one ChIP-seq meta-cluster of the factor in the promoter, -1000 to +100 bp from the transcription start site

Bound genes, continued:
PSMB8, SCYL3, AP3S2, CTNNA1, PLPP7, PDPK1, PRRT3, MON2, CNOT9, FCMR, ENSG00000256646, ABCF2, ENSG00000228261, TRAPPC11, MTSS1, LDLR, ITGAV, Z82244.2, KIF12, SENP8, TLK1, KCTD17, AC002310.2, LINC00861, EFCAB5,
RNFT1-DT, AC004053.1, ENSG00000228007, ZBED5, ADGRL1-AS1, INTS9, DNMT3B, ORC2, LINC02363, CCDC152, CYFIP1, ZNF20, H2BC3, ENSG00000234761, GGCT, PPP1R11, PLA2G4C, MIR4512, AC034102.3, DYRK1B, IMP3, RDH10, KCNQ3, AK3, FAM120AOS,
PECR, STAG2, THUMPD3, ENSG00000234509, HMGB1P23, EDF1, DOHH, TMC8, ZNF770, BLZF1, NFATC4, OSCAR, SAP30BP-AS1, FUOM, CYP1B1, RBSN, DARS1, CCDC25, SPOCK3, PNRC1-DT, KLRD1, BEX4, PHTF1, ZBTB11, HMGB3P22,
SNORD46, LNCOC1, AC084706.1, PRDM4, MIR210, SYNE2, RBM10, CIAO1, AC099063.1, LOC115308161, LINC01721, MED10, CD300LG, RFWD3, COMMD6, LOC124900372, FOXJ2, NDUFV2, SPRED2, CYP26A1, MAN2A2, MED17, NHSL2, TTBK2, ENSG00000230731,
VKORC1, MAF1, RABGEF1, OSR2, LINC01144, ACOXL, AF279873.3, PSMD3, TAB2, SCAF4, AC020909.3, KLF10, BAZ1B, ENSG00000259687, ACY1, CENPQ, AC011498.3, YAP1, CTU1, IKZF1, ENSG00000271918, ENSG00000259943, SLC12A8, ATP4A, STX5,
TBL1XR1, TBC1D31, RASSF2, AC124067.4, AC108693.2, HNRNPK, LOC100631243, MYT1L, C3AR1, EIF4E, ENSG00000270069, G3BP2, MRPL30, Telomerase-vert, SRSF4, CREB3, SH3BGRL3, OPN3, ARHGAP42, IGFLR1, CNOT3, SSNA1, GLTC1, AL139288.1, ENSG00000263709,
LINC01915, ZNF440, ENSG00000224647, B3GNT4, UFSP2, OLFM3, CRIP1P3, KATNBL1, ZNF524, TRAJ48, DGKH, SMCR8, HSPE1-MOB4, SMIM9, AC079447.1, MT-ND3, ZNF433, LRRFIP1, PLIN3, CPD, SCGB2A2, PRKAR2B, POLR1HASP, A2M, SGO2,
ENSG00000182109, RAB11B-AS1, ENSG00000267475, SUCLA2, JADE1, ENSG00000233810, EML2, AP001267.2, ENSG00000240535, CERS5, RPA2, ACOX2, AC016737.2, MIER3, CCDC9, RASGRP3, RNASEH1, PEX11A, SLC45A4, ENSG00000179141, ADCY2, CHD1, FRS3, CYP2S1, LOC100128059,
TNFSF12, DIXDC1, CD86, FIZ1, IGF2R, DNM1, MT-TT, MAPK6, CCT7, ASPDH, RIF1, RACGAP1, ATR, CDPF1, WSB1, IL1RN, AP000697.1, CD2BP2, PANX1, PGBD4, AC079384.1, ENSG00000227078, IGF1R, GAN, NIPSNAP3A,
SLC25A16, PRKCZ-DT, LOC105371773, ADAM29, LOC105376892, TTC28-AS1, ZNF740, RPL7P7, SEC13, ENSG00000230121, AGK, ENSG00000225156, ATXN7L2, ENSG00000246560, CACTIN, AFF3, FMO5, GLA, RAB4A, AL357054.4, KHDRBS2, GATA3, RFX6, MED20, MED31,
GPCPD1, STOML2, ZNF565, LOC124900406, MAGED1, ARHGEF12, SLC2A14, TRIM41, GPX4, CTNNBIP1, GLS, GPM6B, BAZ2A, LINC02014, TMEM87B, TMEM267, AL158817.1, SON, CHCHD3, CAPRIN2, ENSG00000276107, PSMA2, ENSG00000253228, TIRAP-AS1, ENSG00000219298,
MIR3913-1, PLEKHA5, AC116036.2, CD82, DCAF13, GBF1, VASH2, TSPAN7, ENSG00000235988, AMOT, CYB561D1, PRKAA1, POLL, DRAM2, CBX3, LIG1, ACTG1P25, MAP2K1, PKNOX2, ENSG00000261423, RTL8A, CMC2, RN7SKP62, TPT1, HNRNPD,
ENSG00000237436, TMCC1-DT, RMI2, KCNQ4, SOCS3, H2AX, PRKCH-AS1, PAM16, THAP8, ENSG00000224418, PHF7, ARHGAP12, RPL26L1, ENSG00000281760, LINC02593, ITGB8, NDUFB4, BCR, POLA1, ITGA6, LENG9, PLS1, COX6C, ADAM10, DUSP7,
ANXA6, U2AF2, SLC37A1, NOCT, SNCAIP, PRR36, NELFE, TMEM154, CPT2, LZTS3, CXCR6, CARHSP1-DT, STRN3, AC110011.1, ENSG00000279204, AC129510.1, SLC6A15, METTL1, CFAP69P1, ATP8B1-AS1, COQ5, ADPGK, BX284668.6, ENSG00000215237, ENSG00000279086,
SPNS1, NUF2, CCDC85A, SLC25A12, CAND1, ENSG00000235790, CSNK1D, MAP3K7, MLH1, EXOSC7, FAAH, HJV, CCNY, AL359710.1, WDR82, MTA2, CAMTA1, TMEM63C, ZNF394, TPMT, POLD4, AC098934.4, ATP11A, BIN2, PRRC2A,
ETFA, UGT8, ITGB1, ZNF438, CPNE2, TBC1D32, SLC30A6, AC008149.1, ZNHIT1, SAMD14, CCDC148, PCCA, ENSG00000265453, FBXO22, NOM1, TMEM243, ENSG00000225275, ZNF45, TXNL4B, EGR2, GIPR, TRPC4AP, CCDC28A-AS1, LOC124900379, ENSG00000260475,
RSPRY1, SNHG32, AC008572.1, ARHGAP26, ZFYVE9, RTL10, VAMP2, WDR93, SCAP, FDXR, CD27-AS1, MMUT, LINC02846, QTMAN, HMGB3P4, ABI2, CD58, UBR4, SEC31B, BBIP1, ZBTB8B, NEO1, EDRF1-DT, NOTCH3, EPS8,
RASGRP2, ENSG00000203441, GCN1, FGF9, BX323046.1, BCL9L, ADAM12, LINC02273, QTRT1P1, AC011511.3, PHYKPL, ENSG00000236751, MT-TY, ST14, ENSG00000230641, PRSS30P, REL, ROCK1P1, ZNRF2, PNP, ALAD, HAGHL, RAC2, COG4, AL451085.1,
LINC02981, MEG3, ENSG00000254755, TEKT1, PARP15, ENSG00000260173, APEH, ARL6IP1, LSS, EBAG9, ATF7IP2, TERC, GZMA, AL117332.1, AP001269.4, BTRC, AC139887.3, SNORA16A, PPP4R3B, POMGNT2, ENSG00000251298, HELQ, MAT2A, SMG1P3, CELF3,
AMBP, TMTC2, RFC4, ITPRID2, DDX42, AC025766.1, SLC16A7, TRAPPC4, ENSG00000231933, PSMA1, TMEFF2, PARP16, SLC35A4, LRP10, MIR302D, MTCL3, SKA2, VPS26B, ENSG00000243781, PER3, INO80C, GM2A, SLC30A7, CLEC3A, ENSG00000227540,
CCDC27, PPM1M, TTLL11, GCSH, C11orf71, COG6, SLC1A4, MAST4, ASGR1, ZSCAN5A, ENSG00000266190, GATA6-AS1, SLTM, ENSG00000270753, SNRPA, SLAMF8, IL25, PARG, TMEM216, ENSG00000280187, PRKAG2, ANTKMT, BRPF1, SDCBP, TRAV26-1,
LINC01547, USF3, KIAA0930, DNAJA1, RAP1GAP2-AS1, DNTTIP2, AIM2, FHAD1, MAPK11, CMTM7, NUP107, SPTBN5, RSPO2, ARPC1A, GUK1, HMBOX1, ENSG00000271853, BNIP2, WIPF1, AL357033.3, LINC01011, ENSG00000257275, MDH2, BECN1, SGK2,
LINC02052, NPHS1, MT-RNR1, SELENOF, TIGD5, ENTPD4, TRAPPC14, ASNS, TRMT2A, ENSG00000273345, SMIM26, TTC21B, PSTPIP1, PUDP, HAPLN3, HEXD, PRMT2IP, ACTN4, SASH1, AC026471.1, ENSG00000267654, ODR4, SCUBE1-AS1, ENSG00000272853, ENSG00000230310,
RNU6-1198P, ENSG00000197099, MOV10L1, CREB3L2, LOC105369329, PRUNE1, KLK3, LINC03057, ENSG00000262481, AC083900.1, CABLES2, GPR18, AOC1, ENSG00000269352, LINC01431, MTND5P11, MUC1, ENSG00000263963, TNPO1, LAPTM4A, ENSG00000251715, ENTPD1-AS1, CNGA3, CDC6, ATP6V1B2,
AKAP10, RTCA, PLPP5, EMG1, BLOC1S3, TMEM256, DISP3, LOC100420254, SLC16A14, ZNF226, ENSG00000257820, ADARB1, PHYHIPL, RAD17, LINC00886, NAIF1, AKAP2, ENSG00000261220, MTATP6P26, PLEKHN1, ENSG00000256248, B4GALT4, MIR550B1, ANTXR2, ADAP1,
PROM1, FEZF1, RNU6ATAC, SUPT16H, IQCE, ELMO1, DCTN6, SYTL4, CLMN, OGFOD1, UBP1, FAM219B, TMEM59, SLC30A6-DT, WDR48, SIK2, RNA5SP432, CPNE1, ZNF346, ENSG00000282996, IL16, SPA17, CST12P, HNRNPH3, TFIP11-DT,
FAM187A, LIN52, ENSG00000213144, LOC124904535, RAB35-AS1, JAKMIP2, ENSG00000186301, LSM1, HYAL2, LINC02983, RDH5, CCDC92B, TP53BP1, HROB, SRSF1, FUT8, VTN, IL5RA, SERTM1, GRIP1, ENSG00000251193, ENSG00000245059, RPA1, PRRT1, PIGS,
CTSB, MTERF2, ZNF414, AP1AR, UTP6, GMDS, CYB561, ENSG00000282975, GAPLINC, RBMS1, TRCR1, FOXP1, SLC2A1, ISCA2, IL2RA, CHD9, NSMCE4A, AC135178.4, ERCC2, PTCH1, ENSG00000177337, ENSG00000240050, CD53, PLEK, TCTN2,
REPIN1, AC095057.2, TMEM186, INPP5D, SNORA30B, OAS2, PIGW, SH3GLB1, PTK6, TMEM156, LYPLAL1, CORO1C, ENSG00000205622, ENSG00000261595, HSPE1, GATA2, KCNN2, MALT1, GSDME, AC079336.3, AP2B1, SIGLEC6, MT-TG, UTP3, IFT80,
AC022364.1, UGCG, AC110769.2, CDKN2A, AL662844.4, TRBV11-2, RNF145, PSMC1, ABCC10, CPSF7, NFX1, PDF, DUSP6, NDUFA6, SLC29A1, PHOSPHO2, NCKAP1L, DARS1-AS1, ENSG00000259867, RALGDS, RPE, AL357315.1, AP000692.2, ENSG00000237601, DNAJB6,
TXNDC11, IRF2BPL, HIF1A, MIR584, MCCC1, ARHGAP8, DRC9, CEBPZOS, PMS1, CBY1, H2BC15, ENSG00000225442, ARPP19, C5orf22, WDR83OS, BMP2K, TXN, IFNG, ENSG00000224680, ZNF112, SBDS, IRF2BP1, UBAP2L, BNC1, MTX1,
ENSG00000281162, ZMYND15, SYNGR3, RPS19, RPN1, MADCAM1, TSKU, DIRAS1, CISD3, CRYZ, GET4, DNASE1L1, ENSG00000244717, AC083806.3, UNC50, ENSG00000235280, AFMID, LOC105374171, SGF29, RASL11A, ENSG00000187695, CCNB1IP1, SLC36A4, LOC105371200, UBE4B,
ANGEL1, GTF2IRD2B, C11orf98, SPTBN4, MRPL32, WBP4, NPDC1, ENSG00000226999, ENSG00000268533, RASA1, NOP10, LINC01260, RIOK1, P2RY8, ZNF780A, TCIRG1, ZNF558, Z95114.4, SLC4A8, WARS1P1, GLDC, GSTK1, RELA, XCR1, ENSG00000215179,
MIR1243, FBXL13, AC009309.1, MARCHF3, CFAP95, FAM131A, AC136475.3, AP3M2, GLIS3, PMPCA, PSAP, ENSG00000265257, RALBP1, RN7SKP9, NSMCE1, ENSG00000260608, B4GALT7, ENSG00000224372, PDS5A, RNF167, PIGV, ABCB6, TRIM35, ANKRD17-DT, ZC3H4,
RNA5SP492, ERC2, USP7, SLC16A3, ARHGAP5, TREML1, ACAD8, ARAP2-AS1, NOP53, CTSH, CSGALNACT1, SRGAP3-AS4, OLMALINC, MORF4L1, DKKL1, RNPC3-DT, GFI1, CLN3, RGL4, LINC02276, NECAB3, ZNF77, RAB27B, RAD50, ENSG00000242337,
FBN1, DENND5B-AS1, AC002347.1, ZNF546, SYDE2, GOLGA7, ANAPC2, TOR1A, CCR1, KIAA2012, CELF2-AS2, IDH1, TNFAIP8, NUP155, SELENOW, MIF, PPP1R3B, SCFD2, GNPDA2, ENSG00000254762, AC074050.2, ZBTB14, PIM2, VEZF1, VWDE,
ENSG00000269181, CROCC, SNAI2, UXT, REX1BD, LINC00200, LOC100506271, CD28, ENSG00000260233, MAP3K14, SERPINB1, RECQL5, LINC00635, PTPN22, LAPTM5, KDSR-DT, GTPBP4, TTC9C, ERCC6L2, GIMAP3P, HDGFL2, DTNB, EIF3L, PIK3CG, ENSG00000272894,
ZNF764, UBLCP1, ABL1, TMEM187, AC002310.4, ADA2, ENSG00000224786, EXD1, ENSG00000280494, TPM3, ENSG00000217786, ACTN1-DT, KCNAB2, MIR5696, LINC01703, ENSG00000253348, ENSG00000260526, TPM4, PSMB5, BCKDHA, C6orf89, MYCBPAP, RNF8, SULT1B1, SLX4IP,
LOC124906381, RRAGB, LRRC32, FAM174A, TRIM34, SLC41A3-AS1, ATP6V1D, LRPAP1, TRIM4, MFSD12, EPS8L1, ITPR1-DT, CATSPERG, ZBTB43, TSEN2, EFHC1, MRFAP1L1, SLC37A3, ENSG00000270876, SLC4A2, TNFRSF9, AC092944.1, FMO4, RRAS2, SPATA1,
NBAS, ENSG00000230953, BANP, ENSG00000279865, HIST1H3B, MFHAS1, TESC, MRPS27, AL021578.1, ENSG00000260806, RERE, NHEJ1, DAZAP2, AC004223.2, TEDC2, ENSG00000226822, DNM1L, STOML1, GNB1L, AL358790.1, STAT1, GLRX2, RPRD2, SAMSN1-AS1, UST,
SLC33A1, SLC6A6, HUNK, SELPLG, RNA5SP146, AC011815.2, ZNF56P, SNAPC2, ZNF140, WASHC5, SFTPC, RETREG3, KIF2A, NFKBIZ, HLA-F, LAMTOR5, ZNF587B, APPL2, LINC02274, GDF15, OR2AQ1P, ZBTB32, ENSG00000214145, TNK2, LINC01569,
TRIM37, STX5-DT, AC006116.9, OGFOD2, FAM174A-DT, SARS1, ZC3H6, RAB4B, MTCO3P12, ZNF773, DBF4, AL137071.1, TESPA1, MIR4522, NDUFAF1, ITGAL, SLC9A3-OT1, LYSET, ABLIM1, AC108002.1, COX6B1, TOR3A, PLSCR1, ENSG00000279031, PKP3,
TMEM125, EXTL3, SMC2, LOC101929698, GLI1, EIF3E, TYW1, DMWD, WDTC1, SPACA6, NEIL2, AKAP13, FBXW2, CA13, ZFYVE28, PPP2R3C, WDR11, ENSG00000244560, FBXL7, AC007881.3, SP110, RBM19, ENSG00000280057, ENSG00000257966, OGT,
SMG7, SPECC1, USP36, C2orf15, MIR6090, ERVK3-1, TNIP2, MRNIP, TMEM39B, ZCCHC14, MYC, LOC105375924, DDX50, ENSG00000272057, GPRC5A, LINC00467, RNU1-105P, FABP1, ENSG00000228393, MIR98, SBNO1, EVC, MLLT1, GINS2, OSGIN2,
ENSG00000226133, TMEM63A, RNU6-1262P, ENSG00000170919, HES4, RNU1-74P, GARIN2, MYO18A, ENSG00000256591, ZSCAN32, ANXA3, RAB27A, ZNF511, SRRM1, MIR4734, ATXN1, ACIN1, USP13, AMN1, SRGAP3, AC104623.1, SNRPC, RCAN3, PIGT, SCIN,
SLCO2B1, OLIG3, SGPP2, ENSG00000224897, MAK16, AC002470.1, DCBLD2, AC103843.1, HNRNPA2B1, SYMPK, AL022341.2, TMEM255B, NPAT, GALT, INSIG1, WTAP, CAGE1, AC091133.1, USP3-AS1, FBXL20, ENSG00000255966, AL049597.2, LMO7, SF3B5, MYLK,
AATF, ZSCAN20, SMC6, SLFN11, CADPS2, PINX1, NSRP1, FAM114A1, KIF20A, KIF9, ADAT2, KCNIP2, CHRNA3, CIB1, NANOS3, TBC1D1, MACF1, KCNMB2, C12orf76, BLVRB, DPYD, PARP9, STT3A, ENSG00000267760, RBMY2JP,
RNF31, CCL17, FBXO25, PATE4, NFIA, ZNF337, BCL10, ACLY, RNF141, WASL, ENSG00000238290, ATG13, NAF1, TSSC4, ZFR, KDM6B, AC091271.1, PFKP, MT-TM, MIR1269B, DDB1, SLC35E1, AC233309.1, ENSG00000244676, LEF1,
BTLA, SRD5A3, DCAF7, KCTD16, ACTMAP, ISY1-RAB43, NF1, CLCN3, SLC52A2, SLFN5, GAPVD1, ABHD2, AC007637.1, ZNF566-AS1, ENSG00000205361, AP1B1, SLC17A3, LINC00445, TCOF1, ARHGEF1, ARHGEF7, ADGRL3, ENSG00000205794, GLG1, AC093799.1,
MYNN, DNAI7, NT5C, IWS1, GIMAP7, CH25H, AC005537.1, FAM53A, SNORD84, IRAK4, PCGF6, SEMA4B, WRAP73, AC016526.4, CPB2-AS1, HTR3A, TAF9, IGDCC4, AC004854.2, ENSG00000258754, WNT10A, MT-TQ, MDM4, SYNCRIP, LMBR1,
DBI, P2RX5-TAX1BP3, ENSG00000231593, RHBDD3, ENSG00000251666, ALAS1, AHCYL1, YTHDF1, ASXL2, HSP90B1, ENSG00000258790, PLCXD1, AP003472.2, CMC1, HILPDA-AS1, EPCIP-AS1, DENND1C, NKG7, PTPRG-AS1, CYFIP2, OSM, ERICH3, WDR36, TBC1D22B, ENSG00000269243,
ADAM28, LMNB1, ENSG00000276385, MIR6781, PSIP1, KIF23, SULT6B1, ADAMTS7P4, RN7SL288P, TRPV5, PARP1P1, C2orf42, TUBB, ARHGDIB, DYRK4, RNVU1-4, ING1, MAZ, PSRC1, C15orf62, AC013565.3, RARG, CCDC38, SLC30A4, B3GAT3,
AC007620.3, SLC2A9, TMC5-AS1, GPR155, USP12, ZFYVE26, ENSG00000260778, RNF139, ESRRA, AGK-DT, MIR510, SLC35E4, MIA3, AP002761.2, TPRA1, PANK1, MAN2C1, ARL4A, ENSG00000216723, SACS, ARHGAP31, PTGES2-DT, SLC19A1, PHF11, COPS4,
PIERCE1, PSD, AL121985.1, H3P25, GAS5, NRXN3, AKR1D1, ITGAE, TNFAIP3, IFT57, RPL19, UBXN10-AS1, HISLA, RNU6-198P, ACBD4, TSC2, LTB, BRAF, AC110285.5, IRF8, CIMAP1B, STK24, LINC03014, NR2F1-AS1, ENSG00000259066,
TPI1P2, MIR4674, ENSG00000280717, PDK3, CNOT12, MED22, ENSG00000229068, LINC01778, SNX5, HSD17B1-AS1, ENSG00000266184, RASAL1, RIPOR2, AP001160.2, RPL14, PJA2, PDS5B, ELOC, KCNJ8, GREM2, LINC01134, DSCAML1, FBXL6, TTC4, SLC25A37,
FLVCR1-DT, CD1C, IRF3, ENSG00000255508, CARD9, KIF1C, RNU2-63P, NAA10, ENSG00000238123, ARHGAP23, DMAC2, GVINP1, ZNF107, HSPA1A, FZR1, RBM43, BBS12, ENSG00000144785, ENSG00000279048, GNS, ENSG00000261575, AAMP, SCIRT, MRPS33, FLT3LG,
ENSG00000203804, PLD1, ZNF584, HAUS6, ENSG00000226944, USHBP1, SMAD3-AS1, MRRF, HEPH, RACK1, CDR2, ARV1, CD48, AP000255.1, KIAA0586, RABGGTA, H4C8, ATP5PO, DNAAF3, TRAF2, SKP1, NCLN, DIRC3, FARP1, ENSG00000264341,
FAM234A, RAD54L, CDK6-AS1, ENSG00000279691, CCNF, ENSG00000239944, CPLANE1, GDPGP1, TENT5A, LNPEP, RUNX3, SMARCD1, MLXIPL, PAPSS1, RPL28, RNA5SP387, TAF2, NCOA7, ENSG00000183514, AP000769.2, SIN3B, LINC02863, LINC00327, KIAA0825, ATP11C,
MIR302C, ENSG00000225138, FAM169BP, SIGIRR, AC020559.1, EPSTI1, SCAF1, GALK2, SEC23B, MRPL42, RPL7AP70, ANP32E, RPUSD3, PLEKHF1, DNASE1L2, DNAL1, GOT2, WDFY3-AS2, CCDC28A, PTK2, YARS1, H2AC20, MIR200CHG, HMGN2P26, KLHL42,
MAP1LC3A, XRN2, ABHD17B, ENSG00000228175, ZBTB49, CINP, PPP1R3B-AS1, CAMSAP1, ZXDC, IFT20, RNU1-104P, PMP22, EPDR1, ABCD3, BSG, CENPP, CPQ, UBQLN1, H2BC8, ORAI3, UBALD2, MSMO1, ENSG00000258404, ZNF184, HPS3,
ENSG00000278638, WIF1, EFEMP2, ZNF609, LOC105372143, TMEM106C, PDE9A, PABPC1, PAFAH1B3, VILL, RAP2B, GET3, AL512506.1, NDUFV2-AS1, NUP210, SEC24C, TRIM22, GPR176-DT, CRAT37, P2RY6, NR2C1, H3P20, ACADVL, AC000403.1, HSP90AB1,
SCFD1, CST7, ARHGAP21, TTF2, RORA-AS1, TUBB4BP4, FLYWCH2, SNORD95, LMTK1, LINC02404, TSPAN31, ENSG00000237092, MZT2B, LOC124904795, OARD1, UBTD1, TIGD4, LINC01227, DCAF8, TPRKB, ENSG00000213045, SESN1, TRBJ2-1, LOC93429, SGSM3,
ZNF541, ENSG00000230337, AP001046.1, SNORD42B, SLC71A1, LRRC43, OR51B6, SOWAHD, DDX41, BTF3, KCNJ2-AS1, PSTK, VWA8-AS1, BAG4, ZNF24, COPE, SLIRP, MIR3713, OBP2A, DMKN, DNAH7, GFM1, THAP6, LARP4, PLCXD2,
LSM2, PITPNA-AS1, MIR4999, LINC01259, TSEN15, AC055811.3, COA1, TLN2, CAPN1-AS1, RRAS, SETD2, STAM-DT, CD46, SH2D3C, EIF2AK3, RHOF, ENSG00000274760, MANBAL, CCDC71L, KRTAP17-1, FGL2, CRIPT, SMAGP, FLT1, CMTR1,
ENSG00000224854, DCT, FAM24B, ENSG00000260352, SRD5A3-AS1, SCAPER, ZNF331, GIMAP5, DDX59, LINC01825, XPO1, CD5, BHLHE40-AS1, CDS1, NPC2, UBQLN2, PAAF1, ENSG00000233313, RSRC2, RNY1, ZNF281, TSC1, RFESD, NUDT16, XYLT2,
AC022146.2, AP001412.1, ENSG00000264970, SAYSD1, CNP, SAMD10, CCNO, CRTC2, C1orf74, INTS2, ZNF276, ZFHX2, LINC03103, EP400, RN7SL387P, DLEU2, SRF, THBS1, PIK3C3, NOPCHAP1, SRA1, AL691403.2, PLOD3, AC019131.1, BCL6,
JPT2, ENSG00000258691, TRNAU1AP, TIMD4, TMEM266, TCERG1, RGMB, LOC101928881, MRTFB, ZBTB38, TMA16, PPP2R3B, MIR5188, IL10RB, PRKDC, ABRACL, ENSG00000255517, ENSG00000259475, PPP3CA-DT, LYAR, ACVR1B, SYPL1, RPL36, HEATR5A-DT, NEFH,
MIR548A3, AC011481.1, ENSG00000235084, CDK5RAP1, CCNT1, ANKRD29, GPR146, HBS1L, CCDC121, ORMDL3, MATR3, KMT2A, MOB4, PIK3C2A, TSEN34, CDKN1B, NAA15, AP001107.3, HSD17B14, LOC391713, PATL2, LINC01572, KLC3, ACOT13, MFSD11,
GYG1, IQCF1, RPS21, ATP5ME, CDH24, RORA, ZNF687, PSMB9, SLC22A8, RBM25, BLOC1S1, ZNF610, HNRNPH1, WARS1, SLC9A5, BIN1, RAB21, HMGB1, PCK1, AC136475.8, DMBT1, TRAPPC6A, ENSG00000253390, NR4A2, GAD1,
KANSL1L, DKK3, NDUFC1, C2CD2L, CAV2-DT, RGS10, ENSG00000226025, MPP7, AL022313.2, DNAJC21, STX16-NPEPL1, ENSG00000277782, ENSG00000232022, WDR73, WLS, ENSG00000229582, SPPL2A, TRAV8-3, HMSD, LIN9, SPATS2L, GTF3C1, RPS17, MOV10, AL157871.5,
VDAC2, ASH2L, UBE2CP2, SNRNP70, GOLPH3, TRNT1, ODAD3, DOCK10, TMEM65, AL358781.1, RPL31, ORC3, ZNF689, NFATC3, KLHL5, ECH1, PDCD6IP, DNAJC19, DAAM2, H2BC21, DPP8, FAM217B, GPR107, BNIP5, CDC37L1-DT,
MBD4, DHX58, TMPOP2, NEDD9, BCOR, PSD4, SNORA9, SP5, AL627171.1, RB1CC1, LINC01353, MYO1D, TAF7, TICAM1, WARS2, PIH1D2, ZMYND11, HSCB, CDIPT, C1orf159, KIFC1, LMF1, TNP2, PITPNC1, RPP40,
ENSG00000251484, FAM149A, AC026954.3, KCNK6, MYO18B, ENSG00000260031, PIGQ, CCNYL1, VAMP1, ATXN7, CBX1, NFU1, GPR171, ABCG4, SLC25A28, BORCS7, SPATA24, LETMD1, MGAT4B, CAMKV, HEATR3, GAREM1, LYST, ENO1-AS1, MINCR,
ENSG00000234177, AL049780.1, TRIM26, AL161937.1, SMG1, FRMD4A, LAMP3, TMEM138, LTB4R2, NAE1, DOCK5, RAB7B, DHRS7C, ENSG00000244879, NTRK3, NUP188, PHC2, LOC105371430, SATB1, ENSG00000260018, PSME3, CDCA5, THRAP3, ZNF540, USP40,
WARS2-AS1, CHSY1, LOC107984643, CBLL1-AS1, UNC119, GIHCG, AK6, TMEM184C, SCML4, CYBC1, SEH1L, H2AZ2-DT, BUB3, SNORA78, SF3B3, MOAP1, GLUD1, C1QTNF6, ZNF793-AS1, AC023389.1, NGRN, UACA, FKBP3, NT5E, RNF24,
VPS26BP1, ANKRD13B, SMPD1, MAP3K20, SLC11A2, ATP5MC3, RN7SKP113, SLC6A17-AS1, C10orf88, MYOF, MCRS1, RBX1, ARID4B, ENSG00000254262, AOC2, TFB1M, MINDY2-DT, WDR6, LOC388282, UBXN11, RAD21-AS1, AP4S1, PTDSS1, SLC25A32, KLHL7,
MLF1-DT, INCENP, AL022157.1, TRMT13, AL121906.2, AL031428.1, TNFAIP2, CBR3-AS1, ALG8, PLA2G15, GALNT3, ENSG00000267203, KMT2C, GTPBP6, ENSG00000236325, LOC105370947, ENSG00000253695, DCTPP1, PITPNB, ATP9A, SERPINB9, LLPH-DT, SLC5A10, ZNF718, KPTN,
IRAG1-AS1, ARHGEF28, CSMD1, JAK2, MGME1, SOCS2, GON4L, ENSG00000274884, ACKR2, ETNK1, DAGLB, MYBL1, TOX2, CLASRP, ZYX, NAP1L4, AC025262.1, PARS2, GAPDHP26, MED4, ATP2B4, PRKRA, LRCH3, CNGA4, RAB40C,
TMEM140, NME7, AP000915.1, ENSG00000259984, FMNL3, ZSCAN31, LOC124900558, NUP58, RARS2, LRRC45, SNORA48B, GSTO2, MCOLN2, CSNK1G3, ENSG00000226864, DNM2, MED13, H1-2, RPS26, ZMYND8, AL035701.1, ECT2, RNU4ATAC12P, MEF2C, MTHFD1L,
SACK1G, AGBL5, MKNK1, TMC4, COPS7B, NSUN6, TTC32, GYS1, ZNF518A, PML, UBFD1, OST4, MIR4795, SWAP70, ZNF620, CFAP61, PIGU, ENSG00000272677, TTC17, TMOD3, SLC25A14, RUSC1, TEC, ENSG00000235151, WDR37,
ARMC10, UGP2, RN7SL786P, RPL13AP17, ENSG00000277752, AC093512.1, ADGRA2, ZNF672, AL080276.2, RASAL3, MFSD1, PAPOLB, ENSG00000229598, ZKSCAN7, PFKM, CCDC32, RNU6-1313P, AL360012.1, AFF2, FBXO34, CFAP54, RNF32-DT, AC078789.1, SF1, TMIGD2,
UPF3B, AC016405.2, ENSG00000213205, OR10S1, MRPS16, GEN1, DIO2-AS1, MIR7158, AC004594.1, NBEA, DPY19L4, GRIA4, SGMS1, SBNO2, PNPLA8, FOXA3, ZHX1, MGAM2, ENSG00000275198, ZDHHC13, RBFOX1, CALCOCO2, SIAH1, PKIG, PSMG4,
AC105020.6, PHB2, TGFBR2, NIFK-AS1, RPS6KC1, RGSL1, TBC1D10A, CSK, IRAK1, PFKFB4, LIMD1, AL050338.1, BYSL, ZNF592, NAB1, ZNF101, ACSL1, AC108134.3, RNF126, SLC35B3, TTC39B, DIAPH3-AS1, DDX1, ASF1B, HADHB,
ABCD4, PIEZO1, TADA3, NIF3L1, RBIS, TNRC18, IFITM1, ENSG00000223745, DEF8, FOXK2, GFI1B, LRR1, GLCE, ALPK3, MPDU1, AP000347.2, DPH6-DT, EDC3, COLGALT1, SEC11C, RNF38, CHMP2B, RPS3A, DDX46, BCDIN3D,
LINC01987, EPHB6, TLN1, C1orf174, IRF2BP2, DPF3, IRF1, ATP13A2, BCL11A, C9, HNRNPA1, EVL, RNF6, CCDC191, PDXK, PPP1R35, EFCAB6, PRH1-PRR4, ATRN, ENSG00000277324, CAPS2, TMEM168, MINDY1, PHRF1, RPS6KA2,
LAMP1, CISH, CEP63, SUZ12, RANGAP1, LRRC27, LOC124900339, CCDC171, LAMA2, KIAA1671, TLCD3A, GRAMD2B, SEPTIN2, TMEM106A, TNS4, STMN2, VASH1, AC009097.2, AL138966.2, SPICP5, INTS6-AS1, RNU7-61P, LINC02325, ENSG00000246323, ARFGEF2,
AFG3L1P, CLSTN3, BORCS5, LOC101928053, LOH12CR2, FANCI, ABCF1, BUD31, ENSG00000248884, MOSPD3, C19orf38, HMGN1, DBP, PSMB7, MPHOSPH10, USP30, NAA35, AC002368.1, ZDHHC8BP, ENSA, HCCS-DT, TDRKH-AS1, NAA38, DVL3, NR1D1,
GPSM2, KLRC1, MED26, ENSG00000270761, CEP152, GORASP2, CAMK1D, MICAL2, ATP23, ENSG00000256206, PSMD14, ENSG00000213761, SELL, NSD2, BPIFB4, SLC26A6, ENSG00000256385, RNU2-2, ZNF823, CD164, MRPS17, FLJ38576, HS2ST1, COA5, ZNF79,
ENSG00000219928, TRRAP, DDX17, DHX16, ZNF26, XNDC1N, BRMS1, AC008608.2, CLEC4A, ZNF669, SMIM36, ENSG00000225720, BIN3, VPS33B-DT, ENSG00000163156, LOC124900541, TSN, SUV39H2, CAPNS1, SLC8A1, ENSG00000235483, ENSG00000225632, ZHX1-C8orf76, LASP1, TEX48,
RAD21, AP3B2, CDK17, ZFYVE16, RIC8B, THBS3, MTTP, ENSG00000004866, LY75-CD302, ENSG00000227201, SLC38A8, ZNF141, RMP24, IL15RA, CEP170, FBXW11, AF111169.2, ODAPH, TRAPPC8, ANXA11, RN7SL342P, MYO1G, SOD2, MT1IP, TNS1,
UBXN2A, ZBTB35, NEK8, MRPL24, ENSG00000237806, VCPKMT, ENSG00000273106, MTRFR, MRPS11, UGT3A2, ENSG00000259839, PRDX3, Z93241.1, KLHL36, FAM216A, MAMDC4, SLFNL1, WDR27, TMEM14A, SAMM50, TLR6, MYRIP, NUP210L, NDUFAF7, PXK,
KAT7, ENSG00000261295, PIGQP1, PHLDB2, POMC, NFE2L2, IER3IP1, IREB2, ARHGAP25, ANPEP, HCG20, TIAL1, LINC01635, SOS2, ATXN2L, LDHD, MGAT5, RHOA, METTL25B, FLNA, SNORD43, SNORA24B, GSK3B-DT, GSTM3P1, SH3RF2,
ENSG00000253120, BISPR, INTS4, VWA8, SCRN2, CCT3, NOLC1, NAXE, TIMM9, BATF, UQCC4, TRAPPC10, PBRM1, ENSG00000256518, WDR62, PDCD7, LINC02366, LINC01886, MYO19, RNA5SP332, RMDN1, RNU6-92P, SFSWAP, DENND4A, ENSG00000254621,
AC015726.1, ORMDL1, NRSN2-AS1, DDX18, MZF1, TIPE2, ENSG00000261459, EIF3K, KRTAP10-2, TENT4A, PPP3R1, SKAP1-AS2, ENSG00000228956, RTBDN, SLC7A6, ARAP2, RPS6KL1, AC011816.2, MIR196A1, ENSG00000244573, CRKL, ENSG00000260990, ASMER1, MED7, KDM2A,
ENSG00000278234, STK4, ZNF416, ALKBH2, EFNA3, GNPAT, BX322234.2, MT3, KDM7A, TCTN3, ZMAT3, ATP5PD, AMT, GRXCR2, LOC124902453, PDCL3, SLC38A1, ENSG00000260836, SNX10, GBGT1, ZNF511-PRAP1, GOPC, ASPRV1, USP15, KRCC1,
ZFPL1, H2AC4, IGSF8, GPR84, EDEM2, PPIA

Factor: STAT4 (signal transducer and activator of transcription 4)
